green sensitive photoreceptor cell
Danio rerio, ZFIN single-gene phenotypes, by affected structure or process

Identifier: ZFA:0009223
Synonyms: green sensitive photoreceptor cells
Parent terms: is a photopic photoreceptor cell
Aspect: zebrafish anatomy

Genes whose perturbation gives this phenotype (13):
- abcc4 (ATP binding cassette subfamily C member 4 (PEL blood group)): (decreased amount) abcc4<zf560/zf560> ZDB-PUB-190128-2; (decreased distribution) abcc4<zf560/zf560> ZDB-PUB-190128-2
- eys (EGF-like photoreceptor maintenance factor): (photoreceptor outer segment decreased thickness) eys<hzu4/hzu4> ZDB-PUB-170406-5
- gdf6a (growth differentiation factor 6a): (decreased length) gdf6a<s327/s327> ZDB-PUB-200422-127; (decreased size) gdf6a<s327/s327> ZDB-PUB-200422-127
- lca5 (lebercilin LCA5): (cone photoreceptor outer segment degenerate) lca5<zf3156/zf3156> ZDB-PUB-190729-7; (cone photoreceptor outer segment decreased length) lca5<zf3156/zf3156> ZDB-PUB-190729-7
- napbb (N-ethylmaleimide-sensitive factor attachment protein, beta b): (decreased amount) napbb<rw76b/rw76b> ZDB-PUB-130708-49
- nr2e3 (nuclear receptor subfamily 2, group E, member 3): (cone photoreceptor outer segment decreased length) nr2e3<zf3130/zf3130> ZDB-PUB-190127-20
- pde6c (phosphodiesterase 6C, cGMP-specific, cone, alpha prime): (decreased amount) pde6c<rw76a/rw76a> ZDB-PUB-081001-18
- pdx1 (pancreatic and duodenal homeobox 1): (decreased distribution) pdx1<sa280/sa280>; y1Tg/+ ZDB-PUB-200229-10; (spatial pattern) pdx1<sa280/sa280>; y1Tg/+ ZDB-PUB-200229-10; (decreased amount) pdx1<sa280/sa280>; y1Tg/+ ZDB-PUB-200229-10
- popdc1 (popeye domain cAMP effector 1): (absent) WT + MO1-popdc1 ZDB-PUB-140513-130
- rpgrip1 (RPGR interacting protein 1): (decreased amount) rpgrip1<fh314/fh314> ZDB-PUB-210703-36
- samd7 (sterile alpha motif domain containing 7): (decreased amount) samd7<stl888/stl888>; q22Tg/q22Tg ZDB-PUB-241114-33
- six7 (SIX homeobox 7): (decreased amount) six7<ja51/ja51> ZDB-PUB-150717-6; (decreased amount) six7<fl4/fl4> ZDB-PUB-160409-2
- usp45 (ubiquitin specific peptidase 45): (decreased amount) WT + MO2-usp45 ZDB-PUB-181224-2
